Disease: Malignant Testicular Germ Cell Tumor
Species: Homo sapiens
Database: DisGeNET, all sources
UMLS: C0855197
Class: Neoplastic Process

Score 0.1 to 0.3 (9):
- KITLG (KIT ligand)
- DMRT1 (doublesex and mab-3 related transcription factor 1)
- ATF7IP (activating transcription factor 7 interacting protein)
- BAK1 (BCL2 antagonist/killer 1)
- ITPR3 (inositol 1,4,5-trisphosphate receptor type 3)
- CLPTM1L (CLPTM1 like)
- LINC00336 (long independently transcribed non-coding RNA 336)
- GGNBP1 (gametogenetin binding protein 1 (pseudogene))
- SPRY4-AS1 (SPRY4 antisense RNA 1)

Score below 0.1, mostly text-mined (119):
AR TP53 AFP ESR1 MIR371A POU5F1 POU5F1P3 POU5F1P4 AZF1 CDKN1A CGA CGB3 CTAG1B CYP1A1 FSHR HTC2 INSL3 KIT LHCGR SHBG PANX1 KLK14 SLC12A9 CGB5 CGB8
CTAG1A AGRP APEX1 ARSL ATM BCL2 BLMH MS4A1 CD63 CLU CYP3A7 CYP2B6 CYP3A5 DNMT1 DNMT3A ERBB2 ERCC1 ERCC2 ERCC4 ESR2 FSHB GDF1 GJA1 GPT GSTM1
GSTP1 GTF2H1 HDAC1 CFHR2 HOXA10 MDM2 MGMT MIF ATXN3 MMP9 MYO5A NDUFS1 SERPINE1 PLEC PSMD10 PTN PTPRC RLN1 RNH1 STK11 TEAD1 TERT UQCRC2 WT1 XIST
TFPI2 YARS1 TNFSF10 DLK1 SQSTM1 CCNA1 ARTN SLC16A5 PPIG EIF2AK3 BAG3 KLK4 KHDRBS1 PPP1R13L KLK11 RASSF1 SMUG1 NUP62 KLK13 DKK3 HPGDS SLCO1B3 IGHV1-12 CD274 PDE11A
DCTN4 SHC3 KRT20 UGT1A1 LARP6 DNAH7 EXO5 GGCT NANOG SCGB3A1 RXFP2 SLCO6A1 GSTK1 MIR142 MIR17 MIR199A1 MIR199A2 MIR367 MIR373
